Relations of Homo sapiens NTAQ1 in curated interaction databases, through Pathway Commons

NTAQ1 interacts with AARD (IntAct/BioGRID) [PMID 32296183]; ACD (BioGRID) [PMID 32296183]; ACOT13 (IntAct/BioGRID) [PMID 32296183]; ACTB (IntAct/BioGRID) [PMID 25416956, 29892012, 31515488]; ACTG1 (IntAct/BioGRID) [PMID 25416956, 31515488, 32296183]; ACTN2 (IntAct/BioGRID) [PMID 32296183]; ACY1 (IntAct/BioGRID) [PMID 32296183]; ADAMTSL4 (IntAct/BioGRID) [PMID 32296183]; AGR2 (IntAct/BioGRID) [PMID 32296183]; AGR3 (IntAct/BioGRID) [PMID 32296183]; AIMP2 (IntAct/BioGRID) [PMID 32296183]; AKIRIN2 (IntAct/BioGRID) [PMID 32296183]; AMOT (IntAct/BioGRID) [PMID 25416956, 32296183]; AMOTL2 (IntAct/BioGRID) [PMID 25416956]; AMPD2 (IntAct/BioGRID) [PMID 32296183]; ANKRD11 (IntAct/BioGRID) [PMID 32296183]; ANKRD36B (IntAct/BioGRID) [PMID 32296183]; AOC1 (IntAct/BioGRID) [PMID 32296183]; APEX1 (BioGRID) [PMID 28986522]; APIP (IntAct/BioGRID) [PMID 25416956, 31515488]; ARFGAP3 (IntAct/BioGRID) [PMID 28514442, 33961781]; ARID4B (IntAct/BioGRID) [PMID 32296183]; ARL6IP1 (IntAct/BioGRID) [PMID 32296183]; ASL (IntAct/BioGRID) [PMID 25416956, 31515488, 32296183]; ASPH (IntAct/BioGRID) [PMID 28514442, 33961781].
NTAQ1 interacts with ATP6V1G1 (IntAct/BioGRID) [PMID 32296183]; AXIN1 (IntAct/BioGRID) [PMID 28514442, 33961781]; BANF2 (IntAct/BioGRID) [PMID 32296183]; BCL2L2-PABPN1 (BioGRID) [PMID 32296183]; BEND5 (IntAct/BioGRID) [PMID 32296183]; BIRC2 (IntAct/BioGRID) [PMID 25416956, 28514442, 31515488, 33961781]; BIRC7 (IntAct/BioGRID) [PMID 32296183]; BLMH (IntAct/BioGRID) [PMID 25416956, 31515488]; BLOC1S6 (IntAct/BioGRID/HPRD) [PMID 16189514]; BLZF1 (IntAct/BioGRID) [PMID 32296183]; BOLA2 (BioGRID) [PMID 32296183]; BOLA2B (BioGRID) [PMID 32296183]; BORCS6 (IntAct/BioGRID) [PMID 32296183]; BPIFB3 (IntAct/BioGRID) [PMID 32296183]; BTBD1 (IntAct/BioGRID) [PMID 32296183, 33961781]; BTBD2 (IntAct/BioGRID) [PMID 32296183]; BTBD6 (IntAct/BioGRID) [PMID 32296183]; C1orf50 (IntAct/BioGRID) [PMID 25416956, 27107012, 31515488]; CALCOCO2 (IntAct) [PMID 30886144]; CAMK2A (IntAct/BioGRID) [PMID 32296183]; CAPN3 (IntAct/BioGRID) [PMID 25416956, 32296183]; CARD9 (IntAct/BioGRID) [PMID 32296183]; CASP6 (IntAct/BioGRID) [PMID 32296183]; CAVIN4 (IntAct/BioGRID) [PMID 32296183]; CBFA2T2 (IntAct/BioGRID/HPRD) [PMID 16189514].
NTAQ1 interacts with CBS (IntAct/BioGRID) [PMID 27107012]; CBY2 (IntAct/BioGRID) [PMID 27107012, 32296183]; CCDC102B (IntAct/BioGRID) [PMID 25416956, 31515488]; CCDC115 (IntAct/BioGRID) [PMID 32296183]; CCDC152 (IntAct/BioGRID) [PMID 32296183]; CCDC184 (IntAct/BioGRID) [PMID 25416956]; CCDC197 (IntAct/BioGRID) [PMID 32296183]; CCHCR1 (IntAct/BioGRID) [PMID 32296183]; CCNB1IP1 (IntAct/BioGRID) [PMID 32296183]; CD22 (IntAct/BioGRID) [PMID 32296183]; CDA (IntAct/BioGRID) [PMID 25416956, 31515488, 32296183]; CDCA8 (IntAct/BioGRID) [PMID 32296183]; CDK2AP1 (IntAct/BioGRID) [PMID 32296183]; CDK5RAP1 (BioGRID) [PMID 33961781]; CDKN2AIPNL (IntAct/BioGRID) [PMID 32296183]; CDR2 (IntAct/BioGRID) [PMID 25416956, 31515488]; CENPP (IntAct/BioGRID) [PMID 32296183]; CEP170B (IntAct/BioGRID) [PMID 32296183]; CEP55 (IntAct/BioGRID) [PMID 27107012, 32296183]; CEP70 (IntAct/BioGRID) [PMID 32296183]; CEP85 (IntAct/BioGRID) [PMID 28514442, 32296183, 33961781]; CGGBP1 (IntAct/BioGRID) [PMID 32296183]; CHCHD3 (IntAct/BioGRID) [PMID 32296183]; CHMP4A (IntAct/BioGRID) [PMID 32296183]; CMTM5 (IntAct/BioGRID) [PMID 32296183].
NTAQ1 interacts with COG6 (IntAct/BioGRID) [PMID 27107012, 32296183]; COIL (IntAct/BioGRID/HPRD) [PMID 16713569, 27107012]; CRTC2 (IntAct/BioGRID) [PMID 28514442, 33961781]; CRYAA (IntAct/BioGRID) [PMID 25416956, 31515488, 32296183]; CSNK2B (IntAct/BioGRID) [PMID 32296183]; CT45A1 (IntAct/BioGRID) [PMID 32296183]; CTAG1A (IntAct/BioGRID) [PMID 32296183]; CTAG1B (IntAct/BioGRID) [PMID 32296183]; CTBP1 (IntAct/BioGRID) [PMID 27107012]; CTH (IntAct/BioGRID) [PMID 25416956]; CUEDC1 (IntAct/BioGRID) [PMID 32296183]; CUTC (IntAct/BioGRID) [PMID 32296183]; CYSRT1 (IntAct/BioGRID) [PMID 32296183]; DAB1 (IntAct/BioGRID) [PMID 25416956]; DAZAP2 (IntAct) [PMID 30886144]; DCTPP1 (IntAct/BioGRID/HPRD) [PMID 16189514, 31515488, 32296183]; DEUP1 (IntAct/BioGRID) [PMID 32296183]; DHPS (IntAct/BioGRID) [PMID 25416956]; DMXL2 (IntAct/BioGRID) [PMID 28514442, 33961781]; DNAJA3 (IntAct) [PMID 31515488]; DNAL4 (IntAct/BioGRID) [PMID 32296183]; DNM2 (IntAct/BioGRID) [PMID 27107012]; DYNLT1 (IntAct/BioGRID) [PMID 32296183]; EDARADD (IntAct/BioGRID) [PMID 25416956, 31515488]; EGLN3 (IntAct/BioGRID) [PMID 32296183].
NTAQ1 interacts with EIF2B1 (IntAct/BioGRID) [PMID 25416956, 31515488, 32296183]; EIF4G1 (IntAct/BioGRID) [PMID 32296183]; EIF4G3 (IntAct/BioGRID) [PMID 28514442, 33961781]; EMILIN3 (IntAct/BioGRID) [PMID 32296183]; ENOX2 (BioGRID) [PMID 32296183]; EP400 (IntAct/BioGRID) [PMID 32296183]; EPN3 (IntAct/BioGRID) [PMID 32296183]; ERN1 (IntAct/BioGRID) [PMID 28514442, 33961781]; ETV6 (IntAct/BioGRID) [PMID 25416956]; EXOSC8 (IntAct/BioGRID) [PMID 32296183]; FAM136A (IntAct/BioGRID) [PMID 32296183]; FAM72A (IntAct/BioGRID) [PMID 32296183]; FAM72D (IntAct/BioGRID) [PMID 32296183]; FKBP6 (IntAct/BioGRID) [PMID 32296183]; FTH1 (IntAct/BioGRID) [PMID 25416956, 31515488]; FTL (IntAct/BioGRID) [PMID 32296183]; GADD45GIP1 (IntAct/BioGRID) [PMID 32296183]; GAS7 (IntAct/BioGRID) [PMID 25416956, 27107012, 31515488, 32296183]; GCSAML (IntAct/BioGRID) [PMID 32296183]; GFAP (IntAct/BioGRID) [PMID 32296183]; GFER (IntAct/BioGRID) [PMID 28514442, 33961781]; GMCL1 (IntAct/BioGRID) [PMID 27107012]; GMDS (IntAct/BioGRID) [PMID 25416956, 32296183]; GNG3 (IntAct/BioGRID) [PMID 32296183]; GNMT (IntAct/BioGRID) [PMID 25416956, 31515488, 32296183].
NTAQ1 interacts with GNPDA2 (IntAct/BioGRID) [PMID 32296183]; GNPTG (IntAct/BioGRID) [PMID 28514442, 33961781]; GOLGA2 (IntAct/BioGRID) [PMID 25416956, 27107012, 32296183]; GOLGA6L9 (IntAct/BioGRID) [PMID 32296183]; GPX7 (IntAct/BioGRID) [PMID 32296183]; GRAMD4 (IntAct/BioGRID) [PMID 32296183]; GSTA4 (IntAct/BioGRID) [PMID 32296183]; GSTO2 (IntAct/BioGRID) [PMID 32296183]; GTF2H2 (BioGRID) [PMID 32296183]; GTF2H2C (IntAct/BioGRID) [PMID 32296183]; GTF2H2C_2 (IntAct/BioGRID) [PMID 32296183]; H2AP (IntAct/BioGRID) [PMID 32296183]; HAUS8 (IntAct/BioGRID) [PMID 32296183]; HBQ1 (IntAct/BioGRID) [PMID 32296183]; HBZ (IntAct/BioGRID) [PMID 32296183]; HEATR5A (IntAct/BioGRID) [PMID 32296183]; HGD (IntAct/BioGRID) [PMID 32296183]; HIGD1C (IntAct/BioGRID) [PMID 32296183]; HMG20A (IntAct/BioGRID) [PMID 32296183]; HMGCL (BioGRID) [PMID 28514442, 33961781]; HOMER3 (IntAct/BioGRID) [PMID 32296183]; HOXB6 (IntAct/BioGRID) [PMID 32296183]; HPRT1 (IntAct/BioGRID/HPRD) [PMID 16189514, 19060904, 25416956, 31515488, 32296183]; HSD17B14 (IntAct/BioGRID/HPRD) [PMID 16189514, 19060904, 25416956, 27107012, 31515488, 32296183]; HSF2BP (IntAct/BioGRID) [PMID 32296183].
NTAQ1 interacts with HSPE1 (IntAct/BioGRID) [PMID 32296183]; HTRA2 (IntAct/BioGRID) [PMID 28514442, 33961781]; HUS1 (IntAct/BioGRID) [PMID 32296183]; IKZF3 (IntAct/BioGRID) [PMID 27107012]; IL16 (IntAct/BioGRID) [PMID 32296183]; IL31 (IntAct/BioGRID) [PMID 32296183]; INCA1 (IntAct/BioGRID) [PMID 32296183]; INPP4A (IntAct/BioGRID) [PMID 28514442, 33961781]; INPP5K (IntAct/BioGRID) [PMID 28514442]; ISCA2 (IntAct/BioGRID) [PMID 32296183]; ITGB3BP (IntAct/BioGRID) [PMID 32296183]; JAKMIP2 (IntAct/BioGRID) [PMID 27107012]; JUP (IntAct/BioGRID/HPRD) [PMID 16189514, 19060904]; KASH5 (IntAct/BioGRID) [PMID 27107012]; KATNBL1 (IntAct/BioGRID) [PMID 32296183]; KCNH1 (IntAct/BioGRID) [PMID 25416956]; KCTD1 (IntAct/BioGRID) [PMID 25416956, 31515488]; KCTD10 (IntAct/BioGRID) [PMID 32296183]; KCTD13 (IntAct/BioGRID) [PMID 32296183]; KCTD15 (IntAct/BioGRID) [PMID 32296183]; KCTD21 (IntAct/BioGRID) [PMID 32296183]; KCTD4 (IntAct/BioGRID) [PMID 32296183]; KCTD6 (IntAct/BioGRID) [PMID 32296183]; KCTD7 (IntAct/BioGRID) [PMID 32296183]; KCTD9 (IntAct/BioGRID) [PMID 30886144, 32296183].
NTAQ1 interacts with KEAP1 (IntAct/BioGRID) [PMID 32296183]; KIF21B (IntAct/BioGRID) [PMID 32296183]; KIF2C (IntAct/BioGRID) [PMID 28514442, 33961781]; KLHL12 (IntAct/BioGRID) [PMID 25416956, 27107012, 32296183]; KLHL2 (IntAct/BioGRID) [PMID 32296183]; KLHL20 (BioGRID) [PMID 32296183]; KRT27 (IntAct/BioGRID) [PMID 32296183]; KRT31 (IntAct/BioGRID) [PMID 25416956]; KRTAP10-5 (IntAct/BioGRID) [PMID 25416956]; KRTAP10-7 (IntAct/BioGRID) [PMID 25416956]; KRTAP19-2 (IntAct/BioGRID) [PMID 32296183]; KRTAP19-6 (IntAct/BioGRID) [PMID 32296183]; KRTAP3-1 (IntAct/BioGRID) [PMID 32296183]; KRTAP3-3 (IntAct/BioGRID) [PMID 32296183]; KRTAP4-2 (IntAct/BioGRID) [PMID 25416956]; KRTAP5-9 (IntAct/BioGRID) [PMID 25416956, 32296183]; KRTAP6-1 (IntAct/BioGRID) [PMID 32296183]; KRTAP9-2 (IntAct/BioGRID) [PMID 25416956, 32296183]; KRTAP9-4 (IntAct/BioGRID) [PMID 25416956]; KRTAP9-8 (IntAct/BioGRID) [PMID 32296183]; L3MBTL3 (IntAct/BioGRID) [PMID 32296183]; LCE1C (IntAct/BioGRID) [PMID 32296183]; LCE1D (IntAct/BioGRID) [PMID 32296183]; LCE1E (IntAct/BioGRID) [PMID 32296183]; LCE1F (IntAct/BioGRID) [PMID 32296183].
NTAQ1 interacts with LCE2C (IntAct/BioGRID) [PMID 32296183]; LCE5A (IntAct/BioGRID) [PMID 32296183]; LDB2 (IntAct/BioGRID) [PMID 32296183]; LENG1 (IntAct/BioGRID) [PMID 32296183]; LGALS2 (IntAct/BioGRID) [PMID 32296183]; LGALS9B (IntAct/BioGRID) [PMID 32296183]; LIN7B (IntAct/BioGRID) [PMID 32296183]; LMNA (BioGRID) [PMID 24623722]; LMO1 (IntAct/BioGRID) [PMID 32296183]; LMO2 (IntAct/BioGRID) [PMID 32296183]; LMO3 (IntAct/BioGRID) [PMID 32296183]; LNX2 (IntAct/BioGRID) [PMID 27107012]; LONRF1 (IntAct/BioGRID) [PMID 25416956, 31515488]; LPP (IntAct/BioGRID) [PMID 28514442, 33961781]; LRIF1 (IntAct/BioGRID) [PMID 32296183]; LRRC73 (IntAct/BioGRID) [PMID 32296183]; LSM12 (IntAct/BioGRID) [PMID 32296183]; LSM14B (IntAct/BioGRID) [PMID 32296183]; LZTFL1 (IntAct/BioGRID) [PMID 25416956, 31515488]; LZTS1 (IntAct/BioGRID) [PMID 32296183]; LZTS2 (IntAct/BioGRID) [PMID 25416956]; MAB21L3 (IntAct/BioGRID) [PMID 32296183]; MAD1L1 (IntAct/BioGRID) [PMID 32296183]; MAGEA11 (IntAct/BioGRID) [PMID 25416956, 32296183]; MAGEA12 (IntAct/BioGRID) [PMID 32296183].
NTAQ1 interacts with MAGEA2 (IntAct/BioGRID) [PMID 32296183]; MAGEA2B (IntAct/BioGRID) [PMID 32296183]; MALSU1 (IntAct/BioGRID) [PMID 32296183]; MARCHF10 (IntAct/BioGRID) [PMID 25416956]; MATN4 (IntAct/BioGRID) [PMID 32296183]; MBIP (IntAct) [PMID 31515488]; MDFI (IntAct/BioGRID/HPRD) [PMID 16189514]; MED22 (IntAct/BioGRID) [PMID 32296183]; MID2 (IntAct) [PMID 30886144]; MIF (IntAct/BioGRID) [PMID 25416956, 31515488]; MIF4GD (IntAct/BioGRID) [PMID 32296183]; MIOS (IntAct/BioGRID) [PMID 27107012]; MIPOL1 (IntAct/BioGRID) [PMID 32296183]; MIS18A (IntAct/BioGRID) [PMID 32296183]; MITD1 (IntAct/BioGRID) [PMID 32296183]; MOB2 (IntAct/BioGRID) [PMID 32296183]; MORN3 (IntAct/BioGRID) [PMID 32296183]; MPLKIP (IntAct/BioGRID) [PMID 32296183]; MRFAP1L1 (IntAct/BioGRID) [PMID 32296183]; MRPL12 (IntAct/BioGRID) [PMID 32296183]; MSMB (BioGRID) [PMID 33961781]; MTG2 (IntAct/BioGRID) [PMID 28514442, 33961781]; MTHFD2L (IntAct/BioGRID) [PMID 32296183]; MTMR4 (IntAct/BioGRID) [PMID 28514442, 33961781]; MTUS2 (IntAct/BioGRID) [PMID 25416956, 27107012, 32296183].
NTAQ1 interacts with MVP (IntAct/BioGRID) [PMID 32296183]; MXRA8 (IntAct/BioGRID) [PMID 32296183]; MYD88 (IntAct/BioGRID) [PMID 32296183]; N4BP3 (IntAct/BioGRID) [PMID 32296183]; NAB2 (IntAct/BioGRID) [PMID 32296183]; NADSYN1 (IntAct/BioGRID) [PMID 32296183]; NAGK (IntAct/BioGRID) [PMID 27107012, 32296183]; NCOA5 (IntAct/BioGRID) [PMID 25416956, 31515488, 32296183]; NDC80 (IntAct/BioGRID) [PMID 28514442, 33961781]; NDUFAB1 (IntAct/BioGRID) [PMID 32296183]; NECAB2 (IntAct/BioGRID/HPRD) [PMID 16189514, 25416956, 27107012, 32296183]; NET1 (IntAct/BioGRID) [PMID 28514442, 33961781]; NFATC2IP (IntAct/BioGRID) [PMID 28514442, 33961781]; NME1 (IntAct/BioGRID/HPRD) [PMID 16189514, 19060904, 31515488, 32296183]; NPL (IntAct/BioGRID) [PMID 25416956]; NR5A1 (IntAct/BioGRID) [PMID 32296183]; NT5C1A (IntAct/BioGRID) [PMID 25416956, 31515488, 32296183]; NTAN1 (BioGRID) [PMID 32366662]; NUDT14 (IntAct/BioGRID) [PMID 25416956, 31515488]; NUDT16L1 (IntAct/BioGRID) [PMID 32296183]; NUDT21 (IntAct/BioGRID) [PMID 32296183]; NUF2 (IntAct/BioGRID) [PMID 28514442, 33961781]; NUP35 (IntAct/BioGRID) [PMID 28514442, 33961781]; OOEP (IntAct/BioGRID) [PMID 32296183]; PABIR2 (IntAct/BioGRID) [PMID 28514442, 33961781].
NTAQ1 interacts with PAK5 (IntAct/BioGRID) [PMID 32296183]; PCBD1 (IntAct/BioGRID/HPRD) [PMID 16189514, 32296183]; PCCA (IntAct/BioGRID) [PMID 28514442]; PFDN5 (IntAct/BioGRID) [PMID 32296183]; PGPEP1 (IntAct/BioGRID) [PMID 32296183]; PIH1D2 (IntAct/BioGRID) [PMID 32296183]; PINX1 (IntAct/BioGRID) [PMID 28514442]; PKP2 (IntAct/BioGRID) [PMID 28514442, 33961781]; PLA2G10 (IntAct/BioGRID) [PMID 28514442, 32296183, 33961781]; PLCD1 (IntAct/BioGRID) [PMID 32296183]; PLEKHB2 (IntAct/BioGRID) [PMID 32296183]; PLEKHJ1 (IntAct/BioGRID) [PMID 32296183]; PNMA1 (IntAct/BioGRID) [PMID 25416956, 27107012, 31515488]; PNMA2 (IntAct/BioGRID) [PMID 32296183]; PNMA5 (IntAct/BioGRID) [PMID 25416956, 31515488, 32296183]; POLR2J (IntAct/BioGRID) [PMID 32296183]; POMC (IntAct/BioGRID) [PMID 32296183]; PPCDC (IntAct/BioGRID) [PMID 25416956, 32296183]; PPM1K (IntAct/BioGRID) [PMID 32296183]; PPP1R27 (IntAct/BioGRID) [PMID 32296183]; PRADC1 (IntAct/BioGRID) [PMID 28514442, 33961781]; PRKAR1B (IntAct/BioGRID) [PMID 32296183]; PRMT1 (IntAct/BioGRID) [PMID 25416956]; PRMT5 (IntAct/BioGRID) [PMID 32296183]; PRPS2 (IntAct/BioGRID) [PMID 25416956, 31515488].
NTAQ1 interacts with PRR20A (BioGRID) [PMID 32296183]; PRR20B (BioGRID) [PMID 32296183]; PRR20C (BioGRID) [PMID 32296183]; PRR20D (IntAct/BioGRID) [PMID 32296183]; PRR20E (BioGRID) [PMID 32296183]; PRR23B (IntAct/BioGRID) [PMID 32296183]; PRTFDC1 (IntAct/BioGRID) [PMID 32296183]; PSMB5 (IntAct/BioGRID) [PMID 32296183]; PSME3 (IntAct/BioGRID) [PMID 27107012, 32296183]; PTS (IntAct/BioGRID) [PMID 19060904, 31515488]; PYCR3 (IntAct/BioGRID) [PMID 32296183]; PYGM (IntAct/BioGRID) [PMID 25416956, 31515488]; QRICH1 (IntAct/BioGRID) [PMID 28514442, 33961781]; R3HDM1 (IntAct/BioGRID) [PMID 28514442, 33961781]; RAB42 (IntAct/BioGRID) [PMID 32296183]; RABAC1 (IntAct/BioGRID/HPRD) [PMID 16189514, 19060904, 25416956, 32296183]; RAD54L (IntAct/BioGRID) [PMID 25416956, 28514442, 33961781]; RASAL3 (IntAct/BioGRID) [PMID 32296183]; RBBP8 (IntAct/BioGRID/HPRD) [PMID 16189514]; RBM20 (IntAct/BioGRID) [PMID 32296183]; RBM45 (IntAct/BioGRID) [PMID 32296183]; RBM48 (IntAct/BioGRID) [PMID 32296183]; RBPMS (IntAct/BioGRID) [PMID 25416956, 27107012]; RD3 (IntAct/BioGRID) [PMID 32296183]; REEP6 (IntAct/BioGRID) [PMID 32296183].
NTAQ1 interacts with RHOQ (IntAct/BioGRID) [PMID 32296183]; RILPL1 (IntAct/BioGRID) [PMID 32296183]; RIOK1 (IntAct/BioGRID) [PMID 28514442]; RNF138 (IntAct/BioGRID) [PMID 32296183]; RNF4 (IntAct/BioGRID) [PMID 32296183]; ROPN1 (IntAct/BioGRID) [PMID 27107012, 32296183]; RPIA (IntAct/BioGRID/HPRD) [PMID 16189514, 25416956, 31515488, 32296183]; RPS6KA3 (IntAct/BioGRID) [PMID 28514442, 33961781]; RTF2 (BioGRID) [PMID 33961781]; RUSC1 (IntAct/BioGRID) [PMID 32296183]; S100A11 (IntAct/BioGRID) [PMID 32296183]; SAP18 (IntAct/BioGRID) [PMID 32296183]; SARS2 (IntAct/BioGRID) [PMID 32296183]; SAT1 (IntAct/BioGRID) [PMID 32296183]; SBNO1 (IntAct/BioGRID) [PMID 28514442, 33961781]; SCARA5 (IntAct/BioGRID) [PMID 32296183]; SELENOV (IntAct/BioGRID) [PMID 32296183]; SEPTIN14 (IntAct/BioGRID) [PMID 32296183]; SEPTIN3 (IntAct/BioGRID) [PMID 25416956]; SFN (IntAct/BioGRID/HPRD) [PMID 16189514, 32296183]; SH3GLB2 (IntAct/BioGRID) [PMID 32296183]; SHB (IntAct/BioGRID) [PMID 28514442, 33961781]; SIAH1 (IntAct/BioGRID) [PMID 25416956]; SIKE1 (IntAct/BioGRID) [PMID 32296183]; SIVA1 (IntAct/BioGRID) [PMID 32296183].
NTAQ1 interacts with SIX4 (IntAct/BioGRID) [PMID 28514442, 33961781]; SLAIN1 (IntAct/BioGRID) [PMID 32296183]; SLC15A2 (IntAct/BioGRID) [PMID 32296183]; SLPI (IntAct/BioGRID) [PMID 32296183]; SMAP1 (IntAct/BioGRID) [PMID 32296183]; SMN1 (IntAct/BioGRID/HPRD) [PMID 16189514]; SMN2 (IntAct/BioGRID/HPRD) [PMID 16189514]; SNAP29 (IntAct/BioGRID) [PMID 32296183]; SNRPD3 (IntAct/BioGRID) [PMID 32296183]; SPANXB1 (IntAct/BioGRID) [PMID 32296183]; SPATA32 (IntAct/BioGRID) [PMID 32296183]; SPDYE4 (IntAct/BioGRID) [PMID 32296183]; SPINDOC (IntAct/BioGRID) [PMID 32296183]; SPRYD7 (IntAct/BioGRID) [PMID 32296183]; SRRT (IntAct/BioGRID) [PMID 28514442, 33961781]; SSNA1 (IntAct/BioGRID) [PMID 32296183]; SSX2IP (BioGRID) [PMID 27107012]; STH (IntAct/BioGRID) [PMID 32296183]; STMN2 (IntAct/BioGRID) [PMID 32296183]; STN1 (IntAct/BioGRID) [PMID 32296183]; STX11 (IntAct/BioGRID) [PMID 25416956]; SYCE1L (BioGRID) [PMID 32296183]; SYNGAP1 (IntAct/BioGRID) [PMID 32296183]; TAX1BP1 (IntAct/BioGRID) [PMID 32296183]; TBX15 (IntAct/BioGRID) [PMID 32296183].
NTAQ1 interacts with TCF4 (IntAct) [PMID 30886144]; TCL1A (IntAct/BioGRID) [PMID 27107012, 32296183]; TCP10L (IntAct/BioGRID) [PMID 32296183]; TEKT1 (IntAct/BioGRID) [PMID 32296183]; TEPSIN (IntAct/BioGRID) [PMID 32296183]; THAP1 (IntAct/BioGRID) [PMID 21516116, 25416956, 31515488, 32296183]; THAP6 (IntAct/BioGRID) [PMID 32296183]; THAP7 (IntAct/BioGRID) [PMID 32296183]; THG1L (IntAct/BioGRID) [PMID 32296183]; TICAM2 (IntAct/BioGRID) [PMID 32296183]; TIFA (IntAct/BioGRID) [PMID 32296183]; TLE5 (IntAct/BioGRID) [PMID 27107012, 32296183]; TMEM239 (IntAct/BioGRID) [PMID 25416956]; TNFAIP1 (IntAct/BioGRID) [PMID 32296183]; TNIP3 (IntAct/BioGRID) [PMID 32296183]; TNR (IntAct/BioGRID) [PMID 25416956]; TOLLIP (IntAct/BioGRID) [PMID 25416956, 31515488]; TRAF1 (IntAct/BioGRID) [PMID 27107012]; TRAF2 (IntAct/BioGRID) [PMID 28514442, 33961781]; TRAF3 (IntAct/BioGRID) [PMID 32296183]; TRAF5 (IntAct/BioGRID) [PMID 32296183]; TRIM23 (IntAct/BioGRID) [PMID 32296183]; TRIM24 (IntAct/BioGRID) [PMID 28514442, 33961781]; TRIM27 (IntAct/BioGRID) [PMID 25416956, 32296183]; TRIM32 (IntAct/BioGRID) [PMID 32296183].
NTAQ1 interacts with TRIM33 (IntAct/BioGRID) [PMID 28514442, 31753913, 33961781]; TRIM5 (IntAct/BioGRID) [PMID 32296183]; TRIM54 (IntAct/BioGRID) [PMID 25416956, 32296183]; TRIM69 (IntAct/BioGRID) [PMID 32296183]; TRIM73 (BioGRID) [PMID 32296183]; TRIM74 (IntAct) [PMID 32296183]; TRIM9 (IntAct/BioGRID) [PMID 32296183]; TRIP13 (IntAct/BioGRID/HPRD) [PMID 16189514, 19060904]; TRMT1 (IntAct/BioGRID) [PMID 28514442, 33961781]; TSC22D1 (IntAct/BioGRID) [PMID 25416956, 31515488, 32296183]; TSN (IntAct/BioGRID) [PMID 32296183]; TSNAX (IntAct/BioGRID) [PMID 32296183]; UBR1 (BioGRID) [PMID 32366662]; UBR2 (BioGRID) [PMID 32366662]; UFC1 (IntAct/BioGRID) [PMID 32296183]; UNKL (IntAct/BioGRID) [PMID 32296183]; VAC14 (IntAct/BioGRID) [PMID 25416956, 29892012, 31515488]; VCP (IntAct/BioGRID) [PMID 25416956, 32296183]; VDR (IntAct/BioGRID) [PMID 32296183]; VPS37C (IntAct/BioGRID) [PMID 32296183]; VXN (IntAct/BioGRID) [PMID 32296183]; XIAP (IntAct/BioGRID/HPRD) [PMID 16189514, 27107012, 31515488]; ZBED1 (IntAct/BioGRID) [PMID 32296183]; ZBTB2 (IntAct/BioGRID) [PMID 28514442, 33961781]; ZBTB8A (IntAct/BioGRID) [PMID 25416956].
NTAQ1 interacts with ZBTB8B (IntAct/BioGRID) [PMID 32296183]; ZC2HC1C (IntAct/BioGRID) [PMID 32296183]; ZCCHC17 (IntAct/BioGRID) [PMID 32296183]; ZHX3 (IntAct/BioGRID) [PMID 28514442, 33961781]; ZNF165 (IntAct/BioGRID) [PMID 32296183]; ZNF341 (IntAct/BioGRID) [PMID 25416956]; ZNF436 (IntAct/BioGRID) [PMID 32296183]; ZNF511 (IntAct/BioGRID) [PMID 32296183]; ZNF618 (IntAct/BioGRID) [PMID 32296183]; ZNF639 (IntAct/BioGRID) [PMID 28514442, 33961781]; ZSCAN16 (IntAct/BioGRID) [PMID 32296183]; ZSCAN32 (BioGRID) [PMID 32296183].